Posterior parietal association areas, layer 5
Mus musculus (genes given as human orthologs), Harmonizome dataset Allen Brain Atlas Adult Mouse Brain Tissue Gene Expression Profiles

Set type: tissue
Association: gene-tissue associations by differential expression of gene across tissues
Measurement: gene expression by in situ hybridization

High expression (440):
LOC728637, NEMP1, PFKP, NRXN1, CAMK1G, ALDOA, OR9Q1, ATP1A1, MMGT1, WDR54, SPAM1, GPI, PCDHGB3, DCBLD2, FGF6, MTA1, ACAP1, CLRN1, R3HDM2, HOXC12, MSRB1, OR14J1, S1PR4, IL17RA, LSM6,
CREBBP, GPA33, SKA1, DCAF5, OBP2B, HEATR3, SERINC1, ACRV1, PGK2, HMGCR, STEEP1, DUSP3, SMTNL1, C2orf80, ATG13, DMRT2, BAG5, AP4S1, PPME1, TNNC1, TAS2R16, FPGT, PIGW, GLT8D2, HDX,
ZFP37, PIN4, GFRA2, GATD1, STAMBP, VTI1A, PLEKHA4, DHH, HOXD12, SEPTIN1, INSM2, RPAP3, GK, ACOT9, GSTK1, TG, SNCB, BCL2L14, NPBWR1, RETREG2, RGR, GAPDH, DHPS, GADD45B, DYNLT5,
KIF2C, ALDH3A2, MALSU1, C1R, STX1B, ATP2B2, SLC39A10, DUSP6, PIERCE1, ARL16, HECW2, CHMP7, SRARP, RRM2, BCDIN3D, TMEM167B, CDCP2, CTRB2, FLAD1, ADNP2, NOC4L, SENP1, MED14, ASAP1, DTX4,
CDH12, SDHC, SLC27A5, ZNF281, DCLRE1A, CAMK2A, LINGO1, PRPF39, CBX6, PIM3, MED22, SYTL2, PDZRN3, TAS2R31, TRIM54, CYP4A11, ADAM18, KLHL28, EGR2, CCAR2, CDPF1, CD207, GNA12, DCTN6, LIN54,
NLN, BORCS6, FGF9, LY6D, FAM167B, MTERF2, BMERB1, NR4A1, TREML2, NKAPL, GABRR1, EGR1, OPN1SW, FADD, BHLHE40, KRT77, NPNT, DCAF12, FRMD6, HKDC1, EID2, GIPC1, GIT1, FHIP1B, DCLRE1B,
UNC50, ANKRD44, RIMBP2, IGSF9B, PIP5K1C, MRPS17, SPATS2L, EGR3, NRN1, UBTD2, SCN1B, GZF1, RADX, PCDHB4, RPE65, RPSA, RAB6B, KCNB1, JADE3, XTBD1, LUZP2, LDHA, SPRYD7, PREX1, DKKL1,
ZDHHC16, PDCD10, NOL4, FMR1, HSPG2, JPT2, FBXO41, CDKL5, MTFR1L, GPR21, TLX3, SUSD5, SH3BP2, CIT, METTL25B, SYN1, LAMC2, MIMS2, AKIRIN1, LIPN, CTNNA2, RAB17, YIPF3, CLK3, USP44,
NOP2, CLEC18B, IER5, VPS13A, VOPP1, MBOAT2, ARNT2, ADAM15, RILPL2, NDUFAF3, RAB6A, POLR2G, OXCT1, CACNG3, STARD8, LIPG, CDH19, MYL1, TRIB1, ACVR1B, KATNAL1, SNAP47, FAM76A, BPIFB3, ARL4D,
DNAJB5, DUSP14, CHRM3, BBLN, KBTBD4, NCF2, RANBP9, PANK1, KIF21B, TRA2A, JSRP1, PITX3, DIRAS2, LARP4B, WDR45B, CLDN14, OCSTAMP, KCNH3, ARL6IP5, MAK16, ERCC6L2, HPS6, TUSC2, C11orf68, SUMO2,
NDFIP2, CD34, SLC25A21, METTL21C, DENND5B, IGFN1, DPY19L1, AFAP1L1, SNX15, CGGBP1, CREB3L4, BROX, CUX2, PSMC3IP, LIN28A, CAMP, TNPO2, RFTN2, PKNOX2, CLBA1, SPRED2, MICAL2, PPM1H, MYL4, NT5C,
RGS13, ING2, ATG4C, TIMMDC1, CYRIB, LMTK2, NMRK2, SAFB, WDR83, FLOT1, DOC2A, TEX26, HSD17B4, CAPG, CLDN23, ADRB1, CCDC166, KLHDC1, ESF1, POP1, RAI1, USP13, TNRC18, BTBD10, STARD3,
SYT8, STX1A, RHPN2, FAAH, CD40, FAM20A, PRKD1, LY6E, ECD, NCEH1, OPCML, BANP, DLG1, SAP30BP, SPRED3, IRF2BP1, PAMR1, FBRSL1, LRRC4C, RGS4, DIAPH3, ETV5, CCN1, TNNT3, QRFPR,
UBA1, TRIAP1, SHISA5, LMBRD2, FAM229B, MIDN, PRICKLE1, FBXL14, POLR2H, KRT82, LGALSL, CCDC28A, PROCR, WASF2, NECTIN3, CKMT2, SKIC8, PLD1, MYLK3, IPO7, ZGPAT, PKN1, CCDC18, ARHGAP32, CPNE8,
GSC2, CCDC9, CDIPT, AGXT, C16orf46, OR13J1, CCKBR, RBBP4, ZNF205, ZNF22, R3HDM1, PSD4, MPHOSPH6, BRINP1, TERB1, KLF9, PGAM5, MRPS11, WDR82, BIRC7, PPAT, RHBDF1, SATB2, AKAP7, SLC50A1,
RFLNB, IL13, TFAM, GNL1, E2F8, INTS15, HNRNPR, DOHH, CSTF1, NCAPG, KMT2E, TET3, TBXA2R, LAMP5, GCA, GDF6, NR2C2AP, PTK2, DGKH, CBR4, UNC13A, SMCO2, WDR64, TRAPPC6A, PDXP,
LYAR, CLDN17, CFAP184, GNL2, SELENOK, H1-6, ACSM5, DYNC2I1, KIAA1549L, QTMAN, SLITRK1, SOAT2, KCNQ5, KRT80, S100A5, EIF4EBP1, ZSCAN5B, RNF214, VIP, EPHX4, TVP23B, SORL1, GATB, TTLL11, PAK1,
ROS1, ZC3HAV1, PTPN23, IGFBP4, ZNF236, PDSS1, FOXN4, GRK6, ANGEL1, SEMA3G, MAP3K5, PFKM, DMTN, MSC, FSCN1

Low expression (641):
POLD2, NUBPL, MAOB, COL5A2, TMEM160, TMUB1, RPL12, ABCG2, STK32A, EFEMP1, KRT28, GFAP, EBF3, TLR7, DTNA, AIF1L, SARDH, ANXA2, FCGRT, CBLIF, DNASE2, MYLK, SLAMF9, ABCG8, LHFPL3,
ADAM28, ABCC6, PLA2G4A, MYO15A, ETAA1, KRT40, GLUD1, CXCL10, AGPAT3, IRF1, MARVELD3, PHACTR2, ENTPD2, ALS2, ARHGAP6, STAB1, KDF1, FOXA1, STEAP1, DLK1, PLEKHN1, MMP9, SDC4, CLN3, SOX13,
SELENOP, SLC16A10, AMY2B, GPN3, LGALS8, ARHGEF10, AMDHD2, TADA2A, RSU1, TXNIP, EDDM3B, NUP37, ABHD5, TIMP3, IQCK, SNX22, CAPN13, TNK1, SEMA3D, PCSK6, ENOX2, PIGV, CNPY1, PAG1, ATF3,
PRRX1, TGFBR2, ELMO1, DBI, CRYGS, QKI, CA14, ABRACL, CLHC1, SLC25A43, DIPK1C, MASP2, EXO5, ADCY10, LRSAM1, ZNF658, BICC1, SLC6A12, SMOC1, TYW5, DNAJC1, ZC2HC1C, OSR2, CD44, RASSF2,
GAL, LGSN, GPR37, NUF2, SLC25A24, RINL, N4BP2, NACA, PACRGL, DPP6, MRPS28, GPR171, DOCK5, ABHD3, PRR5L, ZAN, SH2D1B, SLFNL1, PMP22, LGALS9B, CD74, TRAF3IP2, MGARP, ASB15, PTRHD1,
RYR3, AQP4, GALNT1, HLA-DQA1, ARL2, COL11A1, CCL19, ATP2C2, SHCBP1, EDEM1, SERPINH1, MMUT, FBXL21P, ART5, TWSG1, CRTAP, LYPD3, TMLHE, TGFB3, FBLIM1, NFE2L2, PPP1R27, PPCDC, SLC6A13, KCNK13,
RPL28, ANKRD22, EFCAB7, HOPX, CCDC78, TBXAS1, ANKRD65, OR4C3, RHOG, ADGRF4, LYZL1, CMTM7, MATN3, PDGFRB, IKZF1, PELI2, SNX20, OR52I2, ZNF518A, MORC4, TEK, AXIN1, TMEM176A, DIS3L, DAAM2,
ATP1A2, IPO13, TMEM225, C11orf97, DGKA, NTS, COLEC12, RPN2, SERPING1, BCAN, METTL21A, ABCA12, ATP11A, CDC25C, ZFAND5, DENND5A, ELMO3, MEP1B, KHK, CKAP2, TNFRSF21, FAM227B, CMTM5, TBCD, TANC1,
SEBOX, CLEC1B, APOOL, NOTCH3, RASGRP3, HNRNPA2B1, ALDH4A1, PGM1, TMEM171, CGRRF1, PPCS, ARID1A, PDSS2, UBD, HEATR5B, ANKRD29, UTP6, VAT1, SLC22A2, PLEKHG2, CASKIN2, MTHFD2L, TMEM35A, COX18, CAV1,
CDH5, SLC39A12, FLT1, GFRA1, ANGPT1, LIMK2, CD79A, LARP7, HCN3, PELO, CST3, MS4A3, RLIG1, DCAF10, LRRC8A, LMBR1L, DNAJC19, CARHSP1, NCS1, TRMT11, IL13RA2, CCT4, SPAG1, UNG, CD274,
FGL1, NGDN, SULT1C3, GFUS, FA2H, S100A16, MIMS1, GPR45, AKR1D1, ABCD4, GJB1, DDC, SEZ6L2, ABCA13, ZNF618, SGPP1, SERPINA9, SCARB1, ZNF503, BAMBI, PBX3, BBOX1, PLD2, VIT, GUCY2D,
TOP1MT, SYPL1, CD164, CYP2J2, NLRC5, ZBTB20, GRXCR2, NKAIN4, RBIS, H1-8, AHNAK, BBS2, CXCR2, SLAMF7, DSP, A2M, NIPAL1, ZNF384, GNL3L, SLC28A3, NELL1, PPP1R13B, EMC9, TRAPPC5, FGFR1,
USP54, OAS1, GNMT, BTLA, PARVA, SPARC, ZCCHC4, HMGCS2, STK4, SLC8A3, EFCC1, EHD4, ECSIT, ZNHIT6, B4GALT4, UPK3BL1, SLC6A11, CNN1, PTS, TSPEAR, SELENOV, INPP4B, P2RY10, GRAMD2B, ADCY5,
TMEM101, CIDEB, CLDND2, OS9, LRMDA, SEMA6A, TMEM63A, HTR5A, SCPEP1, GUCY2F, GLUL, CDH17, RFK, ZDHHC12, ADAMTS19, PIGP, FXYD3, TAS2R7, CISD2, CALML5, IDNK, GPR137, AMPD3, ORMDL3, DALRD3,
AQP1, SARNP, CACHD1, WDR55, BTBD16, SLC33A1, VIM, IGSF1, TMEM38B, CD200R1, NAT1, EPCIP, GOLIM4, ALDOC, ZNF598, FAM217A, HOOK3, THAP2, MAPKAP1, VANGL2, OVCA2, REC8, TLR8, CAPSL, AHCY,
GSDME, PAIP2, CEP120, E2F4, AURKAIP1, EFS, ACCS, TMEM242, DCP1B, AHR, KCNJ13, CDH23, IFT52, LAMB2, TMEM186, GJC3, ADH1C, NPC1, EDAR, SLC67A2, CCDC6, CD48, RPL17, SLC67A1, PKIA,
PIK3R3, GALM, CNN3, ENKUR, SLCO1A2, GKAP1, LRRC46, EN1, TMCC3, MRPS22, TULP4, UGT2B28, ITPK1, PLPP5, MMD2, ZUP1, PTDSS2, DES, WFDC8, WSCD1, TUBE1, CHST2, PXK, SMS, SERPINB1,
USP18, AAAS, TSHR, PIGF, TMEM205, CFAP126, TBC1D4, IZUMO1, LY96, RFTN1, APOE, RNF223, ERCC6L, RNF151, DBX1, EVI2A, NALCN, NMUR2, BZW1, CHIA, SMIM8, MTRF1L, IL21, WSB1, EXOC6,
PATZ1, NRG4, GUSB, GJA1, YIPF7, ADAMTS1, SERINC5, UBL5, RNASET2, CDH2, SOS2, LRPAP1, TMPRSS11A, MS4A13, MRPS5, RBP3, SPOCK2, UFSP1, MITF, EXOSC3, NUCB1, C2orf42, LCOR, ZNF420, MBTD1,
BPIFA1, ADGRG7, FASTK, RENBP, DYNC1I1, SLC5A3, PEG10, HS6ST2, SPRR1A, PEBP4, MIA2, DAAM1, RAD9B, PRR18, GTF3C1, AGAP1, NUDT21, CD69, ADAMTS12, SLC16A3, CUBN, NDE1, KCNG2, SLC16A4, CFAP65,
MATCAP2, CD5L, PCYT2, UAP1L1, TPPP3, MBP, KDELR2, CDC42EP5, MGME1, SYT6, CERS3, UCKL1, SLCO3A1, TRPM3, MOSPD1, ERMP1, FZR1, RPS12, DDX3X, ITIH5, IRAK4, P2RY14, TMEM53, PLCB3, TACR3,
HTR7, F2R, CDK5RAP1, NECAB2, C4orf51, POLR3E, MAPK3, CLVS2, PPM1D, TMPRSS6, IL17RB, GORASP2, SNED1, BLTP2, NT5E, LTBP1, SPAG16, PCBP3, SLC22A8, KIF12, CFAP298, FRMD4B, ECH1, RBM47, NBR1,
SLC7A5, PDXK, AUNIP, GJB2, TMEM97, NIM1K, DND1, CAPZA1, PDGFRL, TIGD4, GPRC5B, GPR139, CYP1B1, FGF21, SCG2, NDUFS3, WTIP, CIAO1, MRPL41, GMPS, NDUFV3, MUSTN1, TOP3B, HECA, VWA5A,
PTGDS, OLFML1, CDK18, HSD3B7, RBM4, TMEM209, BEST2, TMPRSS12, VPS4A, HPCAL1, SSR1, TCTA, REX1BD, KLF1, NDST4, OLIG1, PCDHB1, IGDCC4, PHGDH, TEX35, TTC34, SOX5, ANGPTL3, PNPLA6, SLC6A4,
ZNG1A, GLIS2, QNG1, OXLD1, ST3GAL1, TMPO, ADPRH, KRT25, PRKAG3, GREM1, LSM14A, CCDC177, LEF1, TDRD1, PCGF1, SPP1, ZBTB7C, FIGN, PLSCR4, SCAND1, SPATA13, APPL2, ITGB2, SEC24D, MYBBP1A,
SLC22A15, KLHL7, STYXL2, FBXL4, MOG, HMGA1, HCRTR2, PRIM1, SLC4A4, CMTM8, OR11H6, SCP2D1, PARD6G, GLTP, VPS16, CA2
